Organism: Homo sapiens
Source: Harmonizome dataset CTD Gene-Chemical Interactions
Set type: chemical
Association: gene-chemical associations by manual literature curation
Measurement: association by literature curation

Genes (33):
NDUFB6, CD28, PRKG1, FN1, AGT, TGFB1, TRPC6, H2AX, BCL2, TNFSF10, CLDN4, SOD1, ACO2, MAPK1, BAD, BAX, NDUFS7, RELA, AKT1, TNFRSF10B, CASP8, CYBA, INS, CYCS, CASP9,
TXNRD1, TNF, CASP3, LEP, SOD2, CASP7, NCF1, MAPK3

Gene list: manganese(III)-tetrakis(4-benzoic acid)porphyrin
Link: http://ctdbase.org/detail.go?type=chem&acc=C097284
